Organism: Mus musculus
Source: Mouse Genome Informatics, Mammalian Phenotype annotations of single-gene genotypes

Genes whose perturbation gives this phenotype (1):
- Gabrg2 (gamma-aminobutyric acid type A receptor, subunit gamma 2): Gabrg2<tm1.2Rmac>/Gabrg2<+> PMID:33582225

Phenotype: sudden unexpected death in epilepsy
sudden, unexpected death in an organism displaying seizures resulting from a persistent epileptogenic abnormality of the brain, with or without evidence for a seizure immediately preceding the death, in which there is no evidence of other disease, injury, or drowning that caused the death
Identifier: MP:0031185
Synonyms: sudden unexplained death in epilepsy; SUDEP
Parent terms: is a premature death
